18714348-TableS1
Homo sapiens, Harmonizome dataset GeneSigDB Published Gene Signatures

Study: PMID:18714348
Link: http://genesigdb.org/genesigdb/signaturedetail.jsp?signatureId=18714348-TableS1
Set type: PubMedID
Association: gene-PubMedID associations by PubMedID of publication reporting gene signature
Measurement: association by data aggregation

Genes (22):
FGFBP1, ACTB, NCAPG, SNORA48, AURKA, ZWILCH, VRK1, TRIP13, DUSP4, TUBG1, RRM2, TNFRSF6B, ACTN1, EPHA2, FOXM1, SERPINE2, CEP55, CAPRIN2, CDKN3, ODC1, ASPM, CKS2
